# integral component of plasma membrane

Organism: Homo sapiens
Source: Harmonizome dataset COMPARTMENTS Curated Protein Localization Evidence Scores
Set type: cellular component
Association: protein-cellular component associations by integrating evidence from manual literature curation
Measurement: association by literature curation

The component of the plasma membrane consisting of gene products and protein complexes that have some part that penetrates at least one leaflet of the membrane bilayer. This component includes gene products that are buried in the bilayer with no exposure outside the bilayer. (Gene Ontology, GO_0005887)

Genes (1258):
ITGA8, ITGA1, ITGA2, ITGA3, ITGA4, ITGAV, ITGAL, ITGAD, MAGT1, LRRC26, NPC1, SLC17A3, ATP7B, GABBR1, HLA-B, NOTCH4, NOTCH2, RAPGEF2, STOM, CALY, GCGR, FLRT1, FLRT3, FLRT2, CD28,
CD27, NLGN4X, NCR1, TRABD2A, NRCAM, HTR1D, SCNN1B, SCNN1A, GLRB, EPHA3, EPHA2, EPHA1, SLC4A1, ITGB1, ITGB3, ITGB2, ITGB5, ITGB7, ITGB8, TAAR5, ABCB5, ITGA10, ITGA11, CD58, STIM1,
C8A, HLA-DQA1, HLA-DQA2, CHRNA4, CHRNA7, CHRNA2, CHRNA3, CXADR, PCM1, P2RX2, GRIN3A, MS4A2, MUC12, RASGRP3, XG, DRD5, TNFRSF21, HTR1A, SLC11A1, SLC52A1, SLC52A3, SLC52A2, CALHM1, HPN, ACVR1,
ESYT2, ESYT3, CXCR2, DLL1, KCNS1, KCNMA1, ZNRF3, PLA2R1, SLC14A1, GRIN1, CSF2RB, EREG, PLSCR1, HVCN1, CCDC6, STAB1, STAB2, CAV2, KIR3DL1, CHRFAM7A, CYBB, FRS2, TYRO3, MME, RHBG,
MAEA, SLITRK6, DCSTAMP, CHRM2, KCNJ16, CD81, CD8A, IL10RB, CELSR1, SLC34A1, SLC34A2, GRIK3, GLRA1, TRGC2, BCAP31, PGAP6, SGMS2, JAM2, CACNG7, NRG3, CORIN, CD34, APCDD1, CD3E, CD3G,
GRM4, GRM6, GRM7, FLT1, COL25A1, SDC4, EPHB3, EPHB1, EPHB4, SLC22A6, CHRNB1, CHRNB2, CHRNB4, HBEGF, ATP1A4, ATP1A3, HLA-DPA1, GRIN2B, GRIN2A, HLA-DRB3, SLC43A1, GNRHR, LGR5, LGR4, TUSC3,
TFR2, ATP8B1, MCOLN1, ACVRL1, PLP1, CR1, KCNIP2, GLRA2, CACNB2, PLPP1, NCKAP1L, TRPV5, TRPV6, FGFR4, FGFR2, FGFR3, RET, GPR20, KCNMB3, KCNMB2, KCNMB4, PLXNB1, SNAP25, TNFSF11, ORAI1,
OPRL1, SLC30A5, SCNN1G, SIGLEC9, SLC16A1, SLC16A7, SLC22A13, RNF43, IL17RA, NCF1C, TRPC3, NCF1, NCF4, IFNAR2, IRAK1, ACVR1C, GABBR2, TM4SF1, BACE1, DCBLD2, SLC35G2, CD164, CCRL2, CD1D, CD1E,
CD1A, ENPEP, SCN2B, GPR55, JAG1, ALK, CD5, CD2, CD9, GJA1, NTRK1, NTRK2, SLC22A17, SLC22A14, SLC22A11, TOLLIP, PTPRU, PTPRO, PTPRM, PTPRK, SLC25A13, LRP12, CD44, CALCR, HCN2,
TMEM11, HLA-DRA, IFNLR1, TEK, PI4K2A, TLR4, IFNL1, INSRR, GJD3, KDR, SLC22A1, PILRB, CD72, SLC2A1, CEACAM1, RHCG, SEMA4D, SCN4B, KIR2DL3, KIR2DL2, GPR35, PTH1R, SLC7A10, ITGA9, ITGA5,
TRHR, ITGAX, ITGAM, ITGAE, IGF2R, ART1, ART3, UPK2, ITGA2B, LPAR1, EBP, LNPEP, FCER1A, EVI2B, SLC18A3, SLC18A2, SLC17A4, SLC17A5, SLC17A1, SLC17A2, ADRA2A, ADRA2B, ADRA2C, MARCO, SMPD2,
NPY2R, CNR1, CNR2, ADAM17, ADCY3, ADCY9, SLC22A2, PCDHAC2, OPN1MW, KCNA4, KCNA5, KCNA2, KCNA3, KCNA1, HFE, SLC7A6, SLC7A1, TSPAN12, TSPAN13, NMBR, GPC1, GPC3, GPC4, GPC5, GPC6,
CLEC1A, CLEC1B, CSF1R, FAT1, CLEC4A, RYK, NCR3, SCN1B, EMB, PDPN, GPR65, GPR68, NLGN1, EPOR, HS6ST1, SLC23A2, HTR1B, AGER, GRIA4, EPHA8, EPHA4, MC3R, SLC4A4, SLC4A3, IGSF6,
ITGB4, ITGB6, IL9R, RCE1, ABCB4, KCNV1, CCKBR, MSR1, CHRNA5, CHRNA6, MUC4, PTH2R, RHBDL1, NPY1R, EPGN, SLC31A1, SLC31A2, PCDHA10, PCDHA13, P2RX1, P2RX3, P2RX5, P2RX4, P2RX6, FZD10,
THBD, GRIN3B, PCDH12, COL17A1, IL15, MS4A1, KCNN1, RRH, SHISA9, CRHR2, CRHR1, OR1E2, TMBIM6, DRD4, DRD3, ENTPD1, PROCR, TBXA2R, GABRR1, GABRR2, IL36R, TNFRSF25, SLC29A2, SLC29A1, CLEC4M,
SLC12A4, HTR1E, HTR1F, OSM, NPHS2, NPHS1, HNRNPM, CD52, CD55, TCIRG1, NPFFR2, F2RL3, F2RL2, F2RL1, CNTNAP1, ELAPOR1, ADAM2, ADAM8, SLC7A9, PRKD1, BPI, TPSG1, DCLK1, NOX1, CYSLTR1,
PTGIR, ICAM3, CXCR3, CXCR6, CXCR5, PALM, AQP6, AQP7, AQP5, AQP8, AQP9, ADORA1, ADORA3, SLCO2A1, IRAG2, TNF, GPR15, GPR12, GPR19, SIT1, TM7SF2, GP9, GP5, GP6, CTLA4,
LCT, NPY4R, GABRB1, GABRB3, OPRK1, KCNA6, SLC13A2, SLC13A4, BTN2A1, OR10J1, BFAR, CNPY2, SYPL1, APP, APLNR, CSF2RA, CALCRL, OLR1, IL4R, ABCG1, PKD2, PKD1, KCNK5, KCNK6, KCNK1,
KCNK3, LDLR, PODXL2, GAL3ST1, FLVCR1, INSR, GP1BA, GP1BB, EDNRA, EDNRB, APOM, PTPRZ1, STBD1, AXL, LRRC32, KIR3DL2, IL13RA1, SIGMAR1, HTR2A, HTR2C, NIPSNAP2, MPZL1, MET, GABRQ, GABRE,
GABRD, TM9SF2, KCNC1, KCNC3, NGFR, OR3A2, GRIA3, LY75, ACVR2A, ACVR2B, CYBA, ROR2, ROR1, GPR50, CSPG4, CSPG5, HCAR2, TSPAN31, PDGFRA, TRIM27, F2R, NTSR2, NTSR1, IL1RAP, CSF3R,
MMD, SLC24A1, MC5R, LPAR2, LPAR3, LPAR4, GPER1, C5AR1, RGR, SCN3B, SLC7A8, SLC7A7, SLC7A2, FADS2, ROM1, FUT1, GHR, PLXND1, CHRM5, CHRM4, CHRM3, CHRM1, SLC5A3, HS3ST3B1, KCNJ11,
KCNJ10, KCNJ15, KCNJ14, TNFRSF10C, CLCA2, CLCA1, CLCA4, AQP1, RHAG, LAMP1, TRPM1, TRPM2, CD83, CD82, CD84, SLC8A1, CD8B, KIR2DS4, KCNH4, KCNH1, KCNH2, SLC28A1, CLCNKA, CLCNKB, FCAR,
HTR4, ADRA1A, ADRA1B, ADRA1D, GABRG2, GRIK1, GRIK2, GRIK4, XCR1, XPR1, CASR, ADAM23, ADAM29, M6PR, MST1R, SLC19A1, THY1, OPN1SW, MMP14, MMP15, MMP16, MMP17, GPRC5A, GPRC5C, GPR17,
OPN1LW, GPR176, LANCL1, SCTR, ANPEP, LTB4R, PSEN2, PSEN1, VIPR2, VIPR1, CACNG8, CACNG3, ICAM5, ICAM2, ICAM1, NUMB, SSPN, CD226, CLEC2B, CLEC2D, CD33, CD36, FXYD2, FXYD3, FXYD1,
CCR10, OR52A1, GRM5, GRM1, MICA, TPO, FLT4, TSHR, IL23R, SDC1, SGCE, SGCB, CNTN2, ANKH, FOLH1, RAMP1, RAMP3, RAMP2, ABCC1, PHB1, EPHB2, TIE1, SLC10A2, GPA33, MC2R,
TENM1, STEAP1, DSCAM, OSMR, SLC22A4, SLC22A7, SLC22A3, ABCA1, SCN8A, EFNB2, NMUR1, NCR2, TNFSF4, MAS1, MPP3, MPP2, MPP1, CHRNB3, PLXNA2, GRPR, SPN, ATP2A2, ATP1A2, ATP1A1, NRXN3,
NRXN1, ASGR1, SYNDIG1, CLCN1, CLCN5, MRC1, SLC39A14, MPL, MPZ, GRIN2C, IL6ST, IL2RB, IL2RG, MMP24, B3GNT3, RHO, RHD, IL6R, PTK7, LGR6, PHEX, OR1D4, OR1D2, STX8, TFRC,
MLNR, CX3CR1, CLEC5A, CD63, CD69, KCNE2, KCNE1, KCNE5, SLC28A2, GPR183, SLCO1B1, YKT6, SLC3A1, CD151, ADRM1, PCDH8, PCDH1, PCDH7, PTGER1, PTGER2, PTGER3, NKG7, TNFRSF9, TNFRSF4, GUCY2D,
GUCY2F, BSG, OXTR, HAS1, HAS2, HAS3, TRPV1, TRPV2, FGFR1, AVPR2, PTGFR, TRAT1, SDCBP, SLC39A2, SLC39A6, HCRTR2, SCN5A, VAMP1, VAMP2, SLC23A1, GPR22, GPR21, GPR25, PLXNB2, SLC20A2,
SLC20A1, PSENEN, GYPA, GYPC, GYPE, TNFSF12, TNFSF10, SSTR3, SSTR2, SSTR5, SSTR4, ATP1B4, ATP1B2, ATP1B3, ATP1B1, GABRA5, GABRA4, GABRA6, GABRA3, GRIA2, GRIA1, NPY5R, NEU3, MUSK, SLC30A3,
EFNA4, EFNA3, EFNA1, SIGLEC6, SIGLEC7, CLPTM1, CD300C, OPN1MW2, KTN1, NINJ2, SLC16A8, SLC16A3, SLC16A2, SLC16A4, SLC16A6, LYVE1, SLC15A2, SLC15A1, DDR2, DDR1, KCNJ3, KCNJ2, KCNJ1, KCNJ6, KCNJ5,
KCNJ4, KCNJ8, CACNG5, GPR137B, PTAFR, OPRD1, SIRPB1, TNFSF15, ECEL1, NCF2, KCNB2, DEGS1, CNTNAP2, IFNAR1, ACVR1B, SSTR1, TM4SF5, SLC25A3, NOXO1, TPBG, PCDHB3, PCDHB2, PCDHB6, PCDHB4, SLMAP,
CD163, MUC1, ADRB2, CD40LG, HOMER1, HCRTR1, NCMAP, CD200, HTR5A, CD1C, BTN1A1, CD19, BSND, KLRK1, SCN2A, LMAN2, ADGRE5, ADGRE1, RXFP3, ROBO1, TRO, SLC26A2, GPR52, NPR1, JAG2,
CHRNG, CHRND, CHRNE, JTB, MERTK, SLC5A1, SLC5A6, SLC6A2, SLC6A7, SLC6A4, SLC6A9, HTR6, HTR7, ST14, TNFRSF13B, ATP6V1A, IL11RA, SELPLG, LILRA6, CD99, CD96, KLRC1, KLRC2, CD6, ADCYAP1R1,
ABCC8, ABCC9, ABCC5, ABCC2, ABCC3, RYR1, ENPP2, ENPP3, ENPP1, CCKAR, SLC33A1, FOLR1, LAPTM5, HRH2, HRH3, HRH1, TMPRSS11D, TMPRSS11E, GPR75, FLT3, GJA4, GJA5, GJA8, SLCO1B3, PIGR,
NTRK3, GPR3, CMKLR2, GPR6, GPR4, PRLHR, AKAP9, NEO1, P2RY2, P2RY1, P2RY6, P2RY4, MEP1A, MEP1B, NCSTN, SCARA5, FFAR2, FFAR3, ERBB3, IL12RB1, IL12RB2, GABRB2, PCDHA2, PCDHA3, PCDHA1,
PCDHA7, PCDHA4, PCDHA5, PCDHA8, MTNR1B, MTNR1A, SLC16A5, PTPRS, PTPRG, PTPRF, PTPRD, PTPRC, PTPRB, PTPRA, PTPRN, PTPRJ, PTPRH, KCNC4, PCDHB12, PCDHB11, PCDHB15, SLC25A14, SLC25A11, CLDN1, CLDN3,
CLDN4, PTGDR2, TNFRSF1A, CCR6, PRRG1, PRRG2, MAL, SCN4A, CD48, CD47, CD46, CD40, KCNG2, MFSD2A, SCN10A, FCER2, CD79B, TRHDE, ATP12A, HCN1, IL17RB, TACSTD2, S1PR3, S1PR4, IL6,
TLR2, TLR3, TLR1, TLR6, ADGRG1, IL27RA, MIP, RXYLT1, PODXL, CAPRIN1, MC1R, KLRF1, C1QTNF1, OPCML, ADGRB1, SLC12A7, SLC12A3, SLC12A2, CCR1, CCR2, CCR3, CCR4, CCR5, CCR8, CCR9,
CACNG2, ATP2B1, ATP2B4, CACNG4, PTPRN2, SLC10A1, SORL1, TACR3, TACR2, TACR1, ST3GAL5, C9, C7, ZYX, IL1R1, ITPR3, OPN3, PCDH11X, IGF1R, OR51A1P, NOXA1, FASLG, SLC35A1, ASIC4, ASIC1,
ASIC3, ASIC2, ABCB11, LTK, PROM1, CNGA1, BMPR2, MLANA, KL, TRPA1, HTR3B, HTR3A, ATP4A, VSIG2, ADORA2A, ADORA2B, CD70, KCND3, SELL, BST2, LY6E, CMKLR1, TSPAN7, GOLM1, LIFR,
BDKRB1, BDKRB2, RDH8, TNFSF8, SLC25A5, SLC25A4, IFNGR1, IFNGR2, ADRB1, ADRB3, TMPRSS2, ABCC11, GRID2, MELTF, SLC1A4, SLC1A5, SLC1A6, SLC1A1, SLC2A8, SLC2A4, SLC2A2, CEACAM5, CEACAM4, CEACAM6, CEACAM8,
CNIH3, CNIH2, BCAM, RHCE, FFAR1, SEMA4F, KCNQ5, KCNQ2, KCNQ3, KCNQ1, KIR2DL1, KIR2DL4, TRPC1, ADGRG2, TRPC5, GPR39, GPR31, GPR32, GPR34, GPR37, LTB4R2, TYROBP, OPRM1, NTM, AVPR1B,
AVPR1A, HPS1, MCHR1, EFNB3, EFNB1, C3AR1, APH1A, BMPR1B, ATRN, SELP, CNGB1, NLGN2, NLGN3, NLGN4Y, C8B, C8G, CHRNA1, CNGB3, KCNN4, KCNT2, P2RY11, DRD2, DRD1, PPAN-P2RY11, P2RX7,
SLC40A1, HHIP, DIABLO, FZD4, FZD6, KCNH5, KCNH7, KCNH6, KCNH3, KCNH8, DLG4, GRIK5, KCNK18, TRAF2, TRAF3, TRAF5, TRAF6, NPR3, GRM8, GRM2, GRM3, ENG, PROM2, KCNU1, RNF31,
GRIN2D, BIRC2, TGFBR2, TGFBR1, IRS1, GABRA1, LILRB2, IKBKB, TGFBR3, AGTR2, AGTR1, LHCGR, TNFRSF14, HCN3, HCN4, STXBP5, KCNT1, C6, C5, PTK2B, CNGA2, CNGA3, CNGA4, CHUK, GRID1,
HTRA2, ITGA6, ITGA7, FCER1G, LRRN4, SHANK1, KCNA7, SCN1A, SLC6A20, LYN, EPHA7, EPHA6, EPHA5, KCNA10, SCN9A, KCNV2, EPHA10, CHRNA9, SLC6A13, SLC6A12, PLGRKT, KCNF1, SCN11A, SLC6A11, SLC6A17,
SLC6A15, CDHR1, NOX3, NOX4, AQP4, KCNS2, KCNS3, EDA2R, TM2D1, KCNK2, CAV1, HTR2B, KCNC2, TSPAN32, ABHD6, SCN3A, DLG3, VWC2, PORCN, REEP2, IGDCC3, GPNMB, SHISA6, VWC2L, NRG1,
CD22, ANK2, EPHB6, TENM2, TENM4, ABCA4, ICOS, GLRA3, GLRA4, PERP, EPS8, VAMP5, KCNMB1, OLFM3, OLFM2, OLFM1, CPT1C, SCARB1, KCNB1, ZDHHC2, BTLA, UGT1A6, UGT1A1, LRRTM4, SEMA6A,
NETO1, NETO2, SLC6A3, SLC6A1, SLC6A6, SLC6A8, SLC6A19, SLC6A18, SACM1L, TMPRSS11A, TMPRSS11B, TMPRSS11F, EDA, PLAUR, PLPPR4, NRN1, TNFRSF18, KCNG1, KCNG3, KCNG4, AMHR2, NPNT, SCN7A, SLC11A2, ABHD12,
SYT13, SYT11, ATP4B, KCND1, KCND2, TMPRSS9, SLC2A9, KCNQ4
